Organism: Caenorhabditis elegans
Source: Alliance of Genome Resources disease annotations
Evidence codes: IEA electronic annotation

Associated genes (1):
- epg-5 (Ectopic P granules protein 5): implicated via orthology, IEA based on EPG5 (Hsa)

Disease: neurodevelopmental disorder with parkinsonism or other movement abnormalities
An autosomal recessive intellectual developmental disorder that is characterized by mild to severe developmental delay or intellectual disability and movement abnormalities including spasticity, early onset-parkinsonism with dystonia, myoclonus, or a combination of these and that has material basis in homozygous or compound heterozygous mutation in the EPG5 gene on chromosome 18q12-q21.
Identifier: DOID:0051076
Synonyms: NEDPAM
Parent terms: is a autosomal recessive intellectual developmental disorder
